# premature protein localization to nucleus during vegetative growth

Organism: Schizosaccharomyces pombe
Source: PomBase single-locus phenotype annotations

A cell phenotype observed in the vegetative growth phase of the life cycle in which the localization of a protein to the nucleus begins earlier than normal.

Genes whose perturbation gives this phenotype (1):
- rad24 (14-3-3 protein Rad24): rad24delta (deletion, microscopy) PMID:12399381

Identifier: FYPO:0005667
Synonyms: advanced protein localization to nucleus during vegetative growth; premature protein localisation to nucleus during vegetative growth
Parent terms: is a abnormal protein localization to nucleus during vegetative growth
